Organism: Candida parapsilosis CDC317
Source: Gene Ontology annotations
Aspect: cellular component
Evidence codes: IEA electronic annotation

Genes annotated directly (1):
- CPAR2_207470 (uncharacterized protein): part of, IEA

GO term: Atg1/ULK1 kinase complex
A protein complex consisting of Atg1 (or Atg1 homologs e.g. ULK1, ULK2 in mammals) and Atg13 along with other proteins that regulate its function (e.g. Atg17 in yeast or RB1CC1(FIP200) in mammals). This complex has serine/threonine protein kinase activity and is involved in autophagosome formation.
Identifier: GO:1990316
Synonyms: ATG1 kinase complex; ATG1-ATG13 complex; ATG1/ULK1 signaling complex; Atg1p signalling complex; autophagy-initiation complex; ULK complex
Parent terms: is a serine/threonine protein kinase complex; part of cytoplasm
